# PMC10243915-uxad037 Suppl Supplementary Table S1B-Table s3b.pdf-302-POU5F1P4 POU5F1B

Organism: Homo sapiens
Source: Enrichr library Rummagene transcription factors
Set type: gene sets mined from supplementary tables of open-access papers
Resource: https://rummagene.com/

Genes (33):
- TGFBR3 (transforming growth factor beta receptor 3)
- ZHX3 (zinc fingers and homeoboxes 3)
- CACNA1I (calcium voltage-gated channel subunit alpha1 I)
- SERPINB13 (serpin family B member 13)
- SLC6A18 (solute carrier family 6 member 18)
- CTNND2 (catenin delta 2)
- TEX13B (testis expressed 13B)
- NSUN2 (NOP2/Sun RNA methyltransferase 2)
- ARL8A (ARF like GTPase 8A)
- SLC2A2 (solute carrier family 2 member 2)
- STOML2 (stomatin like 2)
- MAGI1 (membrane associated guanylate kinase, WW and PDZ domain containing 1)
- IRS4 (insulin receptor substrate 4)
- S100Z (S100 calcium binding protein Z)
- GPX3 (glutathione peroxidase 3)
- POLR2B (RNA polymerase II subunit B)
- PAX5 (paired box 5)
- COL9A3 (collagen type IX alpha 3 chain)
- CDHR3 (cadherin related family member 3)
- CA4 (carbonic anhydrase 4)
- ARHGAP31 (Rho GTPase activating protein 31)
- DGKE (diacylglycerol kinase epsilon)
- NMBR (neuromedin B receptor)
- SMR3A (submaxillary gland androgen regulated protein 3A)
- CREB3 (cAMP responsive element binding protein 3)
- KCNJ8 (potassium inwardly rectifying channel subfamily J member 8)
- TBCB (tubulin folding cofactor B)
- TFF2 (trefoil factor 2)
- PGP (phosphoglycolate phosphatase)
- ALPK3 (alpha kinase 3)
- CD24 (CD24 molecule)
- HHATL (hedgehog acyltransferase like)
- ETS1 (ETS proto-oncogene 1, transcription factor)

Study: PMC10243915
